Response to Vitamin (GO:0033273)
Homo sapiens, Enrichr library GO Biological Process 2026

Set type: genes annotated to a Gene Ontology biological process
Resource: http://www.geneontology.org/

Genes (14):
SHMT2 KYNU AQP3 HLCS CYP27B1 BABAM2 BRCC3 ABRAXAS2 SPP1 CDKN2D CYP24A1 BABAM1 ALPL BGLAP
